methionine synthase activity
Dictyostelium discoideum, Gene Ontology annotations

Catalysis of the reaction: (6S)-5-methyl-5,6,7,8-tetrahydrofolate + L-homocysteine = (6S)-5,6,7,8-tetrahydrofolate + L-methionine.

Identifier: GO:0008705
Synonyms: 5-methyltetrahydrofolate-homocysteine S-methyltransferase activity; cobalamin-dependent methionine synthase activity
Parent terms: is a S-methyltransferase activity
Aspect: molecular function
Evidence codes: IBA biological aspect of ancestor; IEA electronic annotation; ISS sequence or structural similarity

Genes annotated directly (3):
- DDB_G0267834 (hypothetical protein): enables, IBA
- DDB_G0279211 (cobalamin-independent methionine synthase): enables, IBA
- mtr (5-methyltetrahydrofolate:L-homocysteine S-methyltransferase): enables, IEA; ISS; IBA
